microRNA set: RP11-325D5.3
Species: Homo sapiens
Database: miEAA, NPInter mature

microRNAs (1):
hsa-miR-106a-3p
